Organism: Mus musculus
Source: CellMarker 2.0
Tissue: Retina
Condition: normal

Marker genes (23):
- Acta2 (actin alpha 2, smooth muscle, aorta): review (PMID 32196081)
- Cdh5 (cadherin 5): review (PMID 32196081)
- Cldn5 (claudin 5): experiment (PMID 31170999, 31625146); review (PMID 32196081)
- Col1a1 (collagen, type I, alpha 1): review (PMID 32196081)
- Cspg4 (chondroitin sulfate proteoglycan 4): review (PMID 32196081)
- Erg (ETS transcription factor): experiment (PMID 34783308)
- Flt1 (FMS-like tyrosine kinase 1): review (PMID 32196081)
- Kdr (kinase insert domain protein receptor): review (PMID 32196081)
- Mag (myelin-associated glycoprotein): review (PMID 32196081)
- Mbp (myelin basic protein): review (PMID 32196081)
- Mlana (melan-A): review (PMID 32196081)
- Mpz (myelin protein zero): review (PMID 32196081)
- Myh11 (myosin, heavy polypeptide 11, smooth muscle): review (PMID 32196081)
- Pdgfra (platelet derived growth factor receptor, alpha polypeptide): review (PMID 32196081)
- Pdgfrb (platelet derived growth factor receptor, beta polypeptide): review (PMID 32196081)
- Pecam1 (platelet/endothelial cell adhesion molecule 1): review (PMID 32196081)
- Pmel (premelanosome protein): review (PMID 32196081)
- Ptprc (protein tyrosine phosphatase receptor type C): review (PMID 32196081)
- Rlbp1 (retinaldehyde binding protein 1): review (PMID 32196081)
- Rpe65 (retinal pigment epithelium 65): review (PMID 32196081)
- Tagln (transgelin): review (PMID 32196081)
- Tie1 (tyrosine kinase with immunoglobulin-like and EGF-like domains 1): experiment (PMID 31170999, 31625146)
- Vwf (Von Willebrand factor): review (PMID 32196081)

Cell type: Endothelial cell, Retina
Cell Ontology: CL:0000115
Papers: Reactive microglia and IL1β/IL-1R1-signaling mediate neuroprotection in excitotoxin-damaged mouse retina. Journal of neuroinflammation 2019 (PMID 31170999) | Clarin-1 expression in adult mouse and human retina highlights a role of Müller glia in Usher syndrome. The Journal of pathology 2019 (PMID 31625146) | Single-cell profiling reveals an endothelium-mediated immunomodulatory pathway in the eye choroid. The Journal of experimental medicine 2020 (PMID 32196081) | A transcriptome atlas of the mouse iris at single-cell resolution defines cell types and the genomic response to pupil dilation. eLife 2021 (PMID 34783308)
